microRNA set: negative regulation of muscle cell differentiation
Species: Mus musculus
Database: miEAA, miRPathDB GO Biological process mature

microRNAs (1):
mmu-miR-2861
